GO term: nucleolar large rRNA transcription by RNA polymerase I
Species: Caenorhabditis elegans
Database: Gene Ontology annotations
Description: The synthesis of the large ribosomal RNA (rRNA) transcript which encodes several rRNAs, e.g. in mammals 28S, 18S and 5.8S, from a nuclear DNA template transcribed by RNA polymerase I.
Identifier: GO:0042790
Synonyms: transcription of nuclear large rRNA transcript from RNA polymerase I promoter; transcription of nuclear rRNA large Pol I transcript; transcription of nucleolar large rRNA by RNA polymerase I
Parent terms: is a transcription by RNA polymerase I; is a rRNA transcription
Aspect: biological process
Evidence codes: IBA biological aspect of ancestor; IMP mutant phenotype; NAS non-traceable author statement

Genes annotated directly (13):
- dao-5 (Nucleolar protein dao-5): involved in, IMP PMID:24722283
- F23H11.2 (TATA box-binding protein-associated factor RNA polymerase I subunit B): involved in, IBA
- rpac-19 (putative DNA-directed RNA polymerases I and III subunit RPAC2): involved in, NAS PMID:36941254
- rpac-40 (DNA-directed RNA polymerases I and III subunit RPAC1): involved in, NAS PMID:36941254
- rpb-10 (DNA-directed RNA polymerases I, II, and III subunit RPABC5): involved in, NAS PMID:36941254
- rpb-12 (DNA-directed RNA polymerases I, II, and III subunit RPABC4): involved in, NAS PMID:36941254
- rpb-5 (DNA-directed RNA polymerases I, II, and III subunit RPABC1): involved in, NAS PMID:36941254
- rpb-6 (putative DNA-directed RNA polymerases I, II, and III subunit RPABC2): involved in, NAS PMID:36941254
- rpb-8 (putative DNA-directed RNA polymerases I, II, and III subunit RPABC3): involved in, NAS PMID:36941254
- rpoa-1 (DNA-directed RNA polymerase I subunit RPA1;DNA-directed RNA polymerase subunit): involved in, NAS PMID:36941254; IBA
- rpoa-12 (DNA-directed RNA polymerase subunit): involved in, NAS PMID:36941254
- rpoa-2 (DNA-directed RNA polymerase I subunit RPA2 homolog): involved in, NAS PMID:36941254
- rpoa-49 (RNA polymerase I associated factor, A49-like protein): involved in, NAS PMID:36941254

Complexes and other annotated entities (1):
- DNA-directed RNA polymerase I complex: involved in, NAS PMID:36941254
